# NAC2 (AT5G04410) (part 2 of 3)

Organism: Arabidopsis thaliana
Source: AGRIS AtRegNet

DAP-seq targets, PMID 27203113, continued:
AT4G14390, AT4G19720, AT3G18640, AT5G16200, AT4G10465, CER3, AT3G26050, AT1G52790, AT1G14120, AT3G07840, AT4G28930, AT5G18030, AT1G12855, STP14, LHCA2, AT5G43920, AT3G11310, AT5G43590, AT1G27160, AT3G15920, AT5G21940, AIP2, FLS6, RHS14, AT1G44191,
AT1G74820, AT1G56040, AT3G19085, LAC16, AT3G03405, AOS, AT3G12420, ROPGEF8, AT5G55320, emb2734, AT3G21130, AT1G52560, AT5G03990, AT1G70630, UGT75B2, AT1G30340, AT1G23840, AT3G15280, PLDALPHA3, AT2G39850, PRMT6, LBD27, AT1G42240, AT3G04360, AT3G14960,
AT3G48120, AT1G77138, CYP71B3, CIPK17, IAA1, AT2G33720, AT1G22560, AT5G60630, AT2G25200, ETT, AT3G10930, ARP2, AT5G44040, AT3G28020, PUM13, AT1G52300, GL22, AT3G42800, AT2G16230, AT3G15290, AT5G54700, AT1G61480, RPN1B, AT1G51440, AT1G02575,
CYP707A4, CLE9, PERK14, AT1G04380, GGT2, PIRL6, AT3G25225, AT1G14190, AT4G12380, AT5G38710, AT5G35370, AT5G62140, CSLA07, CSLD6, PLP1, AT5G05420, SUP, AT5G07760, AT3G46700, AT1G49900, AT3G19800, AT1G13470, ZFN2, AT3G45275, AT3G27910,
AT1G63850, DEG15, AtCDC48B, BGLU46, AT3G43760, AT3G01870, AT2G42550, AT3G45965, AT2G44500, AT1G03020, FYPP1, AT1G77940, AT2G16360, AT5G05657, AT1G51750, AT1G52415, AT5G44310, AT5G20700, CAB2, AT1G33590, AT1G28000, AT5G20080, AT1G18191, AT2G18193, AT5G25840,
AT3G52330, AT5G22100, BAM5, SPX1, AT5G11830, PSAH-1, AT5G27920, AT1G55840, AT1G34545, ZCF37, MBP2, AT3G30570, AT1G47530, AT4G12617, XIJ, CPK16, CYC1BAT, IDL3, AT5G25210, SULTR2;1, AT3G25670, RR19, FH3, AT1G13310, EBS3,
AT3G11350, AT5G45230, ABCG31, AT5G16930, AT3G16510, AT1G27710, AT2G13115, AT3G13600, HMGS, AGL20, AT1G03920, AT2G14430, AT3G62010, AT2G42460, AT2G34360, AT2G34930, CPT, AT3G29797, AT3G47410, AT5G07170, HT1, CHX2, AT5G03560, IRE1-1, RAB28,
TRFL2, AT1G27290, AT1G20300, ARD3, CRK5, AT1G68730, AT1G20920, AT4G14380, AT4G20100, GTE2, SAG13, AT4G00160, BGLU9, CIPK22, ORP2B, AT1G10385, AT3G26612, AT4G28670, LACS2, NF-YA10, AT5G39090, AT4G10060, CYP708A3, AT1G66990, AT1G28090,
GATL10, MEF14, AT5G59530, ABCG35, CHL, AT5G01225, AT1G68330, AT1G07615, MYB29, AT4G12370, AT1G70030, AT5G42053, LSM6B, MIR169b, DJ1A, AT3G58360, TOP1ALPHA, AT1G34570, AT5G28637, ROPGEF5, PKR2, AT3G48940, AT2G05910, AT4G21240, CYP71B31,
AT4G23364, HBT, AT2G05490, AT2G31050, AT5G07800, AT1G26850, AT1G05510, AT2G31550, LCR11, AT1G71410, AT5G64650, AT3G62650, AT1G19690, AT1G06860, NAC049, AT4G12731, AT2G19200, AT4G05265, CYP71, AT3G44760, AT1G58122, ALDH3F1, AT2G46455, RPL12-B, AT2G15300,
AT1G30670, PE11, AT5G19110, AT2G05830, AT3G30852, AT3G19950, AT1G31080, AT2G26790, AT3G45525, JR1, AT5G38383, AT2G29800, AT2G39300, MYB67, AT5G37160, AT4G10520, SAG29, AT3G46730, FaTA, LRR XI-23, AT2G17650, AT2G15850, AT5G21280, AT2G40250, MAP2B,
AT2G24510, AT1G30350, AT4G39040, CYP86C4, GA2OX8, GFA2, AT3G28925, AT5G41620, AT2G03900, CYP81D11, AT4G14358, AT5G58210, AT1G68526, AIRP2, HSP17.4, RAP2.4, AT5G44416, AT4G38690, AT3G29782, AT3G07120, AT2G35155, AT1G30750, AT3G47230, AT1G28030, MYB28,
UGT75B1, PA2, BHLH100, AT4G09540, CAX1, AT1G80940, bHLH38, AT4G04480, PSAH2, GDPD3, AT4G31440, AT5G28880, AT3G24490, EMB2770, AT2G03610, GSL11, AT4G19450, AT4G33970, SAH7, AT1G42703, AT3G46600, AT5G35935, LHCA4, AT1G56520, AT4G22240,
PAD1, GH9C3, AT5G23930, AT1G68410, AT5G13500, AT3G24100, AT4G10070, MUR1, NUDT11, AT1G17277, HSP1, AT5G10130, AT1G03650, AT1G23520, AT3G03920, AT5G56980, AT5G66260, PAP14, NAP7, NAC085, AL7, MYB27, AT5G45520, AT5G04010, YKT61,
PLP5, AT2G25360, AT1G11620, FAR7, ATPMEPCRC, AT3G61560, AT1G03580, AT1G70000, AT5G09940, ATML1, SUS6, RBL5, AT5G48510, SBT4.12, AT4G10390, AT3G05770, AT1G44414, AT1G48268, AK-HSDH II, AT5G02460, AT5G26250, AT5G14520, AT3G05390, AT5G39861, AT1G52060,
AT4G36700, AT3G45460, RIPK, AT3G59070, TOPP6, AT1G16760, AT3G24690, AT5G35540, AT2G40290, AT4G06496, AT1G19620, AT1G31370, CK1, MEE66, AT1G01930, UCNL, AT4G11810, AT5G39095, AT2G10340, AT5G03435, AT3G23685, EPS1, AT4G07820, A/N-InvF, AT1G24250,
AT1G55380, AT4G12600, AT5G38650, AT1G20800, AT3G45810, PUB22, FRO2, AT5G41580, AT4G19920, AT1G54070, AT3G29300, EDA10, AT4G34930, AT3G27965, AT4G39670, AT5G54100, AT3G59110, AT5G04310, AT2G13500, AT5G54370, BRG2, AT1G16225, CRK15, CYP702A8, AT5G28067,
LUP1, AT2G33780, AT3G62630, AT1G33475, CPK22, CKX7, AT2G27060, AT2G21480, AT5G24620, PP2C74, AT3G59440, AT1G23037, AT3G22810, AT3G51700, BGLU7, AT5G34500, AT1G30935, AFR, sks9, AT5G67640, ORP1D, AT5G28073, AT2G44390, IAA30, NAC057,
COR47, CYP71B29, AT2G44175, AT1G04430, TPS1, AT1G17910, AT1G56710, AT1G09220, AT1G73480, LARP6c, IQD19, BGLU10, AT3G13840, SAUR27, UMAMIT16-psi, NIP1, RDR1, SPS2F, AT2G19210, GUS1, NDB3, AT1G66210, AT1G51040, scpl1, AT2G34910,
AT1G28600, DWF1, AT5G54560, AT3G33565, UGT76C1, TET8, AT1G58602, AT2G28320, PETC, ACOS5, AT1G73350, GLR2.3, FAB1, AT3G58260, CYP76C5, AT4G38825, AT2G06500, CRK27, MED19A, AT3G06125, AT3G05450, AT4G19045, AT3G52527, AT4G19970, CLT3,
AT5G37130, RWP1, AT3G27030, AT2G40260, AT2G05185, NAP1;4, AT4G34730, AT1G55210, CYP71B9, AT3G05350, AT1G10810, AMT1;4, ABCG17, AT2G29180, AT1G67020, AT1G28570, AT4G14740, AT1G50870, AT3G30280, AT1G55050, AT5G53650, AT2G46494, ABCG38, AT3G10880, AT1G31520,
AT4G01023, AT4G01760, DREB2B, AT1G24530, AT5G38460, AT4G36010, AT1G49610, AT5G40320, AGB1, Cand8, AT2G46850, PUM20, AT2G06950, AT3G06240, RR17, AT4G14240, AT2G44220, AT1G73160, MKK10, RAV2, AT1G75610, AT2G29250, DOR, AT4G18630, UGT73C1,
PIL6, AT1G55690, G3Pp1, GDH1, AGL55, GLR1.3, AT1G14710, CYP81H1, FUT10, SEH1H, AT3G45390, AT1G31950, FLA12, AT3G28590, AT5G07080, AT5G63900, AT5G59790, AT3G50730, CCR2, AT5G24940, AT4G33890, AT1G73580, PHB, XIC, AT1G03440,
FYPP3, ATL4H, CRL, AT1G18735, AT4G39860, AT2G46300, AT3G23370, SFR2, MYB104, AT5G25470, AT5G33285, AT4G25330, PUB9, AT4G16870, AT3G41979, AT2G01755, AT3G61720, AT2G24700, AAE18, AT5G22270, AT5G48060, AT4G25235, MAMI, BPC6, AT2G30300,
AT3G11510, AT1G67510, NRAMP3, AT1G14500, AT2G23400, AT5G64250, AT5G05180, AT4G04410, AT2G31725, AT1G12320, CAX7, AT3G14800, TOC75-I, AT4G07780, AT5G16100, 5-FCL, AT2G05120, UGP2, SIP1, LCR56, AT2G27140, NRT1.8, ARFA1D, NPQ4, AT4G35810,
SPL5, AT4G15990, AT4G29020, EYA, YSL1, AT1G34110, AT5G26600, AT1G58130, AT5G37330, CDC20.4, AT3G55650, AT2G36260, AT4G04296, AAE12, AT3G28412, MIR778, AT5G65030, AT1G10820, AT3G58510, CPI1, AT5G08270, SZF1, AT4G08151, AT1G43610, TUA4,
AT1G21520, AT1G55615, AT3G13480, MIOX5, ATG8E, IAA2, IRX3, AT5G49920, AT4G08850, CSLB06, AT5G55900, AT1G12080, AT2G26500, AT5G60570, UMAMIT34, AT1G35535, AT5G40490, AT1G55770, AT1G04680, AT4G01000, AT1G68845, GLYI8, RLP22, AT5G41765, AT3G14855,
AT5G60460, AT1G09750, AT4G10490, AT3G60420, AT1G50190, UGT74F1, AT1G53625, AT2G18140, AT4G00500, FAF3, AT1G75570, NLP7, CYP735A2, AT5G19700, AT3G07830, GSTU21, GH9B12, AT5G39995, RPL24A, AT2G06770, AT5G62300, EDS5, AAP4, AT3G50290, AT3G09830,
AT4G10820, AT5G35450, RUP2, GCT, AT5G25530, AT4G20420, TPR12, SDP1, AT5G08390, AT2G30310, AT2G15760, AT4G23440, p24beta2, AT1G38430, AT1G01725, NHX1, AT5G52355, U2.6, GAMMA-TIP, eIF6B, AT5G28210, AT5G19880, AT5G41710, RKL1, Nek7,
AT5G48110, AT3G15300, AT5G19210, PUM18, AT3G05540, AT2G19550, DET2, AT1G77730, AT5G44530, AT2G01780, AT1G34500, AT3G20510, AT5G02890, AT1G55030, AT5G37650, SCPL9, AT3G48980, CYP716A1, AT2G31040, AGP41, AT5G51845, AT1G52780, AT4G04405, JAL23, AT5G02660,
AT1G19200, CNGC15, AT1G28580, AT1G02330, AT4G31875, AT4G09430, AT2G16960, ANNAT4, PMAT2, SK19, AT4G37420, AT5G13140, AT3G19300, U3D, CNGC4, AT1G27860, AT2G45920, AT3G56220, ERF2, MYB45, AT5G37730, AT1G64065, RXW8, AT2G44670, AT3G11415,
NAC100, PDK1, RBOHA, AT2G26920, CIP7, AT1G20180, NSH4, AT5G48140, AGL56, AT3G14380, AT5G47510, HEMA3, AT2G11620, AT2G38590, AT5G52450, AT2G29810, CPK27, AT5G49760, AT3G55710, AT4G21323, GNL2, AT1G61097, AT5G57500, NET1C, AT4G05170,
PLDBETA2, PUR4, GTG1, AT4G13110, PUM14, AT4G32580, AT3G19610, AT5G16410, RPT1A, SARD1, BIO1, SNX2a, SCL14, SVL4, AT3G24860, AT3G28850, SHW1, WRKY48, Phox1, TIP4;1, NMT2, PIF7, SR34b, AT1G53010, AT4G09640,
AT5G44760, AT5G04000, AT4G36580, AT2G01900, AT4G10030, AT4G10507, BBX16, ABCC14, AT1G26790, TAG1, ILR2, AT4G34320, AT1G47370, AT5G55620, CHX9, AT1G04290, TAT7, APG8A, AT5G12420, AT5G35760, CIL, AT5G48830, AT2G39690, MES17, CRK23,
AT1G08040, AT3G28580, AT3G45110, AT3G07820, NRT1.7, AT1G70130, THA1, TIN1, AT5G56400, AT1G68735, CSD3, TPR14, bZIP43, HIR1, AT2G16245, AT5G01250, Hsp70-2, PAD4, AT1G44130, AT4G20210, AT3G30440, AT1G62820, TIL1, PLDDELTA, AT2G16420,
AT4G16745, AT2G14690, AT2G23450, CPB, AT1G21510, AT2G41970, SECE1, AT3G59080, AT4G05591, AT4G28790, AT5G44894, AT5G39540, AT5G16660, AT1G35330, AT1G77932, MYB119, AT5G19170, GLP9, AT1G20750, AT5G15948, AAP1, AT5G41840, AT1G63295, AT5G16286, AT2G38350,
AT1G10090, LFR, AT5G38490, AT5G05880, AT3G45790, RLP36, VPS24.2, AT5G28826, KEA3, MYB92, AT3G15356, AT1G21470, AT5G04780, AT2G43120, AT4G29440, AT4G02650, AT1G79910, AT2G32880, AT3G20850, AT1G24430, AT4G26540, AT2G19140, AT5G47950, AT3G56410, NRT2.2,
AT5G60090, DOG1, AT5G44500, CYP96A9, AT1G32910, AT2G29780, AT3G26470, AT2G46170, XTR6, AT1G79620, AT4G35380, RIP4, FBW2, AT4G18255, AT5G45200, ENODL20, AT3G59680, AT2G43440, AT2G14550, AT5G32900, ACR8, GDI2, AT4G25070, AT3G62070, BIP3,
HSF4, GLDP2, AT1G58170, TBL37, emb1187, AT2G43890, PIFI, SYP125, AT3G60090, AT3G11180, XRI1, PBB1, CYCB3;1, AT1G61575, ABCG42, AT5G60580, XTH17, DGR1, PSY1R, TOC1, AT5G12920, AT2G46780, AT3G26490, AT4G33770, AT5G28524,
AT1G33020, TIM9, AT5G10210, GolS1, AT5G27230, AKN2, AT2G20270, SKIP3, AT2G25025, AT2G02780, ASA1, BZIP27, AT2G24460, UCC2, AT5G03000, GALS3, CYP78A7, AT3G23325, ZIP10, NHL1, AT1G55175, AT3G21400, AT5G11490, AT1G61460, AT3G16370,
AT4G01860, LpxB, AT5G21050, AT5G19120, AT3G51190, AT4G33850, CRR1, AT3G29788, AT1G03070, AT2G28390, AT4G24130, AT1G26970, AT4G31810, AT1G31450, AT5G11290, AT3G26140, AT1G51650, AT5G40180, ABCB2, NAC041, ABCC10, KEA1, AT3G24530, AT1G57670, AT5G13130,
MDHAR, AT5G28253, TAP38, AT5G03810, AT5G04980, AT3G43120, AT5G22400, NAKR1, OCT6, RRP41, AT3G01513, AT4G22940, AT5G17980, AT4G31010, AT3G43825, AT2G15640, AT2G22200, AT1G62290, AT5G30207, CYP71B23, AT3G05155, AT3G25577, AT4G10680, AT1G55530, AT1G19530,
AT3G21080, MIR167b, AT3G59240, AT4G26483, AT5G31032, CRP4, AT5G54661, AT3G14520, VSR6, scpl33, AT2G35345, TIC, AT1G21350, AT3G21791, AT4G22030, AT4G01730, BAK1, ATAUX2-11, AT4G12450, CRR28, AT5G56975, PnsB2, AT2G34740, AT3G48790, AT3G59415,
AT1G07550, AT2G13895, AT5G31302, AT2G43480, AT1G22290, AT3G55190, UGT74F2, AT2G38790, AT4G30910, AT4G11040, AT1G51480, AT1G10380, WOX14, AT4G28815, AT1G52680, ABCB14, HAC2, MAP65-9, AT5G49301, MSS1, AT3G30214, PORB, AT3G25600, AT5G33533, AT4G02090,
AT4G08640, AT4G17713, AT5G12900, AT5G36270, sks11, AT3G46950, AT5G43211, AT3G15700, AT5G66270, AT5G25400, ATLIG4, AT4G17660, BLH11, BASL, LCR2, PMI1, AT5G26300, UMAMIT6, PHT1;4, AT4G12200, AT2G34290, ABCG39, AT5G11242, RKD2, AT5G01320,
AT1G60240, AT1G61710, AT3G15860, AT4G09870, MYB68, AT5G45350, FBA2, AT1G52343, AT4G17900, ARR15, CSLC04, ZAT7, CYP79A2, MRLK, AT5G24070, AT4G29050, LTL1, AT1G23460, CRK36, AT3G23770, AT5G23212, AT3G25130, MIR172b, AT3G11320, AT3G60328,
CRF3, AT5G24640, AT1G52490, AT3G25280, MIR847, AT3G29620, AT1G29720, LOS2, AT5G13620, SAUR19, AT1G15530, AT2G25690, AT2G31920, AT1G56675, LCB1, SYP131, MGL, AT2G15840, AT1G75180, AT3G43970, AT4G32785, AT5G34830, RTM3, AT2G15815, AT1G30710,
AT2G26390, AT5G50180, AT4G27450, AT4G15970, AT1G51900, AT2G13623, NIC3, AT1G42980, AT1G71940, AT1G29580, AT1G13880, LPP3, GH9B13, AT4G21970, AT1G24212, AT3G28190, AT4G02870, EMB2107, JAL34, AT1G07030, AT3G52990, AT2G02770, AT3G20610, AT1G55660, FRO1,
TPS03, AT3G25290, PAB3, AT2G13420, AT1G53630, WRKY65, AT1G63170, AT5G34864, COBL6, AT1G24068, RGL3, GPAT8, AT4G00315, AT4G33830, Tic20-IV, GLX2-5, AT1G05990, AT1G72490, AT4G06522, AT4G30170, AT3G17845, GUT15, MEI1, CLPP4, SRF5,
AT1G64820, AT5G35575, NF-YB8, CHX12, AT4G30993, AT5G38370, AT2G35480, NAC045, ANN5, AT1G72870, MDH, CYCD7;1, AT1G29025, AST91, AT1G51130, AT1G35320, AT5G13350, AT1G65875, AT3G29330, AT5G45840, AT1G77610, AT4G05494, AT3G51050, AT1G66190, BXL3,
AT1G29710, AT5G13810, AT1G72410, AT5G03640, TPR10, AT4G07670, AT3G02100, AT5G17630, AT2G06908, AT4G30380, LEA4-5, AT2G16450, AT1G31900, AT3G10912, AT1G57830, VLN3, AT2G38500, AT3G19230, AT1G21330, AT3G31317, ISA1, AT3G10910, AT5G08250, AT5G41120, AT1G43600,
NUDT6, OEP16-3, RABB1a, CYP706A3, AT2G27420, AT5G25440, AT2G16895, SAY1, AT1G30130, AT4G32230, AT4G27720, FAF4, AT1G33470, AT1G43010, AT1G44382, AT3G17050, AT5G40590, ADS1, AT3G05640, AT1G79640, AT5G34846, AT3G09510, AT1G29490, AT3G18120, PBP1,
AT2G14060, AT5G19740, AT2G20625, AT3G48195, PHT1;3, AT5G28885, HPT1, AT4G27050, AT2G37820, AT5G35070, AT1G69480, NP1, PDF1.5, AT5G65500, VIM3, AT2G24255, AT2G23830, AT1G34100, AT4G36420, EDA36, AT1G17744, AT5G44400, AT2G32870, AT5G38005, ABCG15,
AT2G29850, ABCC13, MYB59, SON1, AT5G42120, iPGAM2, AT2G25500, AT4G28811, TOP1BETA, AT2G23060, RRC1, SSP, AT1G53620, BAT5, AT3G18530, MIR866, TLP5, MCM10, OFP17, AT5G66080, AT4G12740, AT3G45220, AT5G04810, ECT3, AT3G22030,
AT2G25560, AT4G19520, AT3G22730, SIS3, emb2731, AT2G14200, RTFL1, AT1G28590, ROPGEF10, AT1G10400, AT1G51035, AT5G39010, AT5G01970, AT2G30105, AT2G33420, AT2G40910, UMAMIT4, RIP3, AT1G69990, AT4G18340, GAPC1, AT4G11670, ASL1, AT1G63550, AT5G30942,
AT2G27540, AT2G41610, AT5G58880, AT4G22066, PEX11D, AT4G38120, AT5G05282, ZIP4, AT3G28918, AT1G17495, AT4G03220, AT1G56242, AT1G32890, AT3G09130, RABA1d, AT5G48657, AT5G28295, AT3G28223, AT1G54215, CYP708A2, AT4G16155, MIR859, AT3G29060, RLP49, AGL80,
DGK2, AT1G32160, AT1G29650, AT1G29420, KNAT1, AT4G03000, AT3G15518, AT5G56390, AT2G34370, AT4G33600, AT2G40925, AT5G46160, ABCG22, NTMC2T4, AT2G43235, AT1G71015, AT4G25400, AT4G24170, SBP2, PYK10, AT1G17010, RKD4, DG1, AO4, AT3G29792,
AT2G20790, AAP6, NAC050, AT1G22040, AT1G70820, AT3G57250, AT3G58430, AT3G53310, AT4G14368, AT3G62380, SIEL, AT3G07250, AT1G05370, AT1G18382, AT5G37200, AT3G26935, AT2G10810, AT1G78820, AT4G36610, AT1G30680, AT1G72480, SCPL32, AT5G17600, AT5G53990, TPK1,
AT1G79210, AT2G13080, AT4G15040, CYP71B16, AT5G36296, AT1G19040, CA2, AT4G30872, AT4G06635, AT5G61910, AT5G03980, AT1G61400, LCR31, GDI, AT5G39060, PMEPCRF, AT5G47360, AT2G29220, AT5G23870, AT2G15130, AT2G02700, AT3G23360, YUC11, AT1G33490, GH9C2,
ROPGEF9, AT1G61610, AT4G08895, FMO GS-OX3, AT3G57100, AT2G29620, AT2G10610, FRS4, AT3G14517, G18F, GRP9, LCBK1, BGLU44, AT4G33070, AMY1, AT5G34839, AT1G60010, AT2G19910, AT5G35076, AT5G18910, PMZ, TGA9, AT1G35880, AT4G09770, AT1G35465,
AT4G14990, AT1G16740, AT3G60238, WRKY55, PUM9, iqd2, AT2G29300, AT1G01570, ROPGEF13, SPL7, CBL7, AT1G27040, sks10, AT4G16045, AT3G02590, CLO4, HO4, AT1G11930, XTH20, AT5G07215, AT1G18120, AT5G53420, AT3G09330, AT3G46340, AT4G22758,
AT5G51390, AT4G36860, AT5G20310, PERK6, AT1G69160, AT5G41109, AT1G04090, AT5G54210, TES, AT2G20500, AT4G21902, AT4G06548, JMJ14, AT4G03380, AT4G37235, HCC2, WAVH1, AT2G40815, AT1G72130, HDA14, AT2G42270, ACYB-2, AT5G24840, LAS, AT4G35370,
SPA4, AT2G19893, AT1G55265, AT1G64295, AT5G05890, AT1G19390, ATCHX13, AT2G05115, ChiC, AT1G34420, EMF1, AT4G27290, CYP86A8, AT5G64450, AT3G32035, AT4G02920, AT5G24316, B120, ALE1, AT5G06520, AT1G60160, RIP2, AT4G28300, AT1G12440, AT2G07140,
DOF6, AT3G57958, GATL5, AT3G20460, AT5G04267, CYP71B33, NET2C, AT5G17350, AT3G44180, AT5G25955, AT2G15910, AT2G30850, AT2G10617, AT4G13680, AT5G10590, RAN1, DML2, AT5G52880, AT2G43745, AT3G56360, AT4G20800, AT1G04570, AT4G29560, AT5G03377, AT5G61750,
AT3G02125, AT1G58310, ATMYC1, RAP2.10, AT2G44070, AT1G44080, iqd15, AT4G28330, AT4G10150, AT4G07915, BHLH101, BEL1, AT4G08990, AT5G25360, AT3G43835, NAC073, AT5G33399, AT3G10460, AT5G51420, AT3G07450, AT1G57790, AT5G50290, AT5G48750, AT3G60380, AT5G28515,
AT1G61740, AT1G53200, WVD2, AT5G52690, AT1G13230, AT1G26200, AT5G53770, AT2G27775, TCX2, AT4G00870, PRA1.B2, RLP11, AT2G28780, AT1G29560, CYP708A1, AT5G37210, MEE8, AT4G01260, AT3G42798, AT3G10986, AT4G01150, PA200, AT5G38437, AT5G35640, AT1G80470,
AT4G21780, NUDT8, AT5G28145, ELF9, AT2G04235, AGL95, AT4G40020, RPN12a, AT2G16810, AT3G13900, AT5G37430, CRK12, HSP70, AT5G52480, AT3G27950, HHP1, AT5G51590, AT3G14200, AT2G29160, AT5G23920, WNK2, AT1G61050, RSZ22, AT5G16330, CYP718,
AT3G22920, AT3G61330, AT1G35870, AT2G01560, AT1G02630, AT4G38340, GPX2, AT4G33590, AT1G18960, LBD20, AMT1;2, AT2G06020, AT3G50295, SUC6, AT1G64180, CHX17, AT1G48670, CYP81D4, AT2G13700, AT3G29618, AT5G46530, AT3G29786, ARI12, AT5G43790, AT1G13920,
ECA3, UPI, AT3G25090, AT3G13845, LACS1, HDG1, SMG7, AT2G11190, OTP80, AT1G71280, AT1G60750, AT5G54320, AT5G34870, AT3G01490, AT5G39880, AT3G57700, CYP81D3, AT1G13410, AT5G32975, BLH6, AT1G72270, MYB16, AT5G66790, AT2G41380, AT5G66660,
FAB1B, CYP71B17, ACO2, AT5G60680, AT1G26380, AT4G12160, RGL1, BSK6, HA4, AT5G41780, AT4G32290, AGL23, TRANS11, AT4G09920, HB27, AT5G37790, GT72B1, ARAB-1, AT5G61510, AT5G52990, AT5G17730, AT2G04730, AT5G25290, AT5G16880, AT2G33280,
EGL3, CAD9, AT2G10440, CB5-C, AT5G49320, VDD, AT1G60060, ARI16, AT1G68780, SAUR75, AT1G17345, AT4G11770, CHR34, AT5G27430, emb1997, CYP96A5, MAF3, MIR171a, BGLU47, RBE, AT5G65990, AT3G04050, LPP4, AT3G42900, PCS1,
NAC047, AT1G19485, AT2G38250, AtNug2, AT5G18730, MSL4, AT2G05420, AT4G03437, AT2G05950, AT1G22570, AT5G06740, AT4G19050, TRFL4, AT5G59670, AT4G29654, AT2G32905, AT2G03972, AT2G17000, AT2G17064, AT5G35950, CYP76C7, MSR1, AT2G45720, AT3G23870, AT1G14340,
ARI5, RRA3, AT4G28570, TET3, AT2G23790, AT5G27830, AT3G08870, CYP705A23, AT1G11608, FRU, AT5G55870, sks15, AT2G32820, AT2G03200, AT3G31970, AT3G62097, AT1G42150, KNAT4, CCR4, AT1G20280, AT5G14610, BEH1, AT1G78110, AT1G52190, AT1G54670,
PSK1, AT5G20000, TZP, AT3G27400, AT2G10220, AT1G64290, AT2G26130, AT2G25975, AT5G26150, AT3G54800, AT1G69170, CYP702A3, AT1G58230, AT3G44780, AT3G61035, PAO5, AT5G25930, GCL2, AT2G11778, AT5G43120, AT1G26660, AT5G17910, AT5G53830, AT1G25240, NTH2,
AT1G33700, AT1G21020, AT2G15120, NAC3, Iqd4, ATR, RPD1, AT3G26805, PGL1, XRN4, AT3G06880, AT4G22310, AT4G21065, RCA, AT4G31880, AT2G18820, HA9, MYB23, AT5G44730, AT1G06980, AT3G25014, MEE45, AT2G15345, G3Pp3, AT3G45850,
FMO GS-OX1, ASP4, SHR, AT5G27945, KCS8, IBR3, OFP2, AT3G61490, AT5G38393, AT1G73490, CPK2, AT4G27570, AGP3, AT5G05025, AT2G40765, AT3G29153, AT1G32250, AT5G62970, ATMAP4K ALPHA1, BGAL10, AT5G32112, AT4G12065, AT1G67600, AT5G14090, AT3G30250,
AT4G35240, CCB1, AT1G11920, AT5G65380, AT1G65750, UMAMIT43-psi, AT5G11710, AT3G05602, AT3G45430, AT4G25260, AT1G50630, CYP71B20, AT2G18780, AT3G18900, RLP9, AT2G34270, AT1G73750, AT3G46080, AGL94, AT1G41850, AT3G24580, AT2G42980, GXM2, AT2G29060, AT1G48745,
AT5G42470, AT1G33320, AT3G53810, AT5G58120, GRX4, GA2, PSBP-1, PRD1, AT3G03440, CNGC12, AT4G19580, AT4G09316, AT3G16415, AT3G56060, AT2G29605, BCA3, AT1G75460, AT5G54400, AT4G12545, DOT5, SMAP1, AT3G45510, AT1G23300, EDA16, AT5G41310,
ARF1, AT4G01380, AT3G04150, AT2G21220, RBL14, AT5G66550, AT3G44100, AT1G43020, AT1G78730, AT3G09930, AT3G09960, AT1G57740, AT1G14070, AT3G08680, PIPK11, AT3G10840, AT2G19700, UGT74E2, AT4G24790, AT2G20970, AT5G39230, AT5G53451, AT5G60530, AT5G59395, AT1G36095,
AT5G38840, MO1, AT3G30727, BGAL2, AT1G69080, AT1G14270, PDLP2, WRKY8, AT5G11610, ABCB4, AT3G51930, NRPC1, AT2G19230, AT5G18310, AT1G65110, KCS6, ABCG11, SDG14, VEL2, ABCG12, AT2G05360, AT4G07525, GA2OX6, CYP38, MIR868,
AT1G04350, CRK18, AT1G28260, AT3G03270, GH9B11, LBD38, AT1G15450, AT4G13266, DAN1, AT4G25635, AT3G20980, AT3G59130, CYP82G1, AT1G34580, AT1G50450, AT1G47790, FLA11, AT5G23540, AT5G60010, J20, AT5G44300, bZIP, AT1G60320, ACHT3, AT2G36854,
RPB5E, CDF3, AT2G32235, AT2G44255, AT1G18390, CHX16, GLIP1, CCP3, AT3G32897, AT1G03670, AT4G31150, LCR50, BAT1, AT4G06498, AT4G11730, AT2G04250, AT1G66110, EDA39, AT5G49120, EDA18, RACK1B_AT, KNAT6, AT1G57690, PIRL1, AT1G08035,
CHX3, AT1G11090, AT3G24750, AT3G50560, ATM2, AT4G23340, AT5G01090, ELF4-L1, ML4, AT2G31850, AT2G17580, AT4G14225, CRK30, WRKY19, AT1G47350, AT5G45240, AGL83, AT3G30790, AT2G37470, UMAMIT20, AT1G33890, AT2G43150, AT3G46850, SAUR29, PTR4,
MC9, AT1G52810, AT3G49051, EXO70B2, LHCA3, AT5G56790, PBC2, UPS4, AT5G42505, OCT1, ADR1-L2, RD21A, AT5G27140, BCAT7, AT3G33058, AT4G34310, AT3G44400, AT4G19910, SYTD, AT5G31804, EXO70H6, AT2G36540, AT1G29240, AT3G25570, CLPS5,
ESL1, AT1G09812, AT2G16840, ANAC026, AT2G47010, UNE2, AT4G08340, CIPK18, AT2G05920, MIR823, ERF11, CYP82C3, AT1G24420, AT3G26130, AT4G03364, AT2G46690, AT4G06617, AT5G28310, AT5G09570, AT2G29870, AT4G15590, RIC5, AT1G21480, AT1G63600, TBL38,
AT1G03457, AT4G23500, AT1G69790, SRO2, AT1G79570, AT3G08960, AT1G34520, AT2G27700, AT3G51915, AT5G03020, NET1A, AT5G22730, AT1G28020, AT4G31430, CNGC16, CYCA1;2, CYP705A28, AT5G18220, AT1G28640, AT5G18390, AT5G44990, AT2G21510, AT2G44830, AT3G02650, AT1G50770,
PUB15, AT4G23510, AT1G80120, AT1G20360, NAC093, AT3G07810, MBP1, WRKY9, QUA1, AT3G54804, AT5G17740, CPK14, AT5G41505, AT5G53440, PTL, AT1G63220, AT3G58240, AT2G18540, MC6, AT1G28660, AOR, AT1G64910, RPN5B, ABCG18, AT1G24485,
ABCA12, AT5G01660, PDF1.4, AT1G24320, AT5G33421, STY2, GlcNAc1pUT1, AT2G41250, XW6, AT1G64625, AT3G24790, AT5G52415, EMB3103, PAP85, AT1G43895, AT5G03320, AT4G11845, AT2G31560, AT2G17740, AT3G18870, NAC083, SAG101, AT4G07932, PAP7, AT4G08760,
RFC1, AT5G38100, AT3G58390, COBL10, NET1B, AT4G07945, AT1G73780, AT5G38310, AT4G19510, PMT1, AT5G38705, AT2G32500, INP1, CPK19, AT4G16550, AT3G01760, AT1G71370, AT2G11235, LAC3, SUVH9, AT5G56370, ABAP1, AT4G34920, AT5G57720, AT1G57565,
AT3G23420, MSL5, GATB, BAM2, AT1G51120, AT4G24060, AT5G53775, AT1G67570, PRA1.G2, SBP3, PUP2, BKI1, AT3G05600, AT1G41760, PHB7, AT1G23950, AT5G54045, EXO70A2, EMS1, AT1G16960, AT5G28892, AT5G46080, AT1G11440, AT4G14060, CYP96A7,
MDP40, AT3G43710, AT5G02090, YSL3, AT1G05675, AT1G19320, AT1G66010, ROPGEF3, AT1G42350, AT2G31862, MTPA1, AT3G56600, CCX4, CR88, AT1G20320, AT2G16380, ZW9, CSLD4, AT3G15770, IDD12, AT1G24062, AT3G10240, AT3G44757, PARVUS, AT3G49460,
AT3G61300, BXL2, AT4G31520, KCS5, ERCC1, AT1G04810, AT5G43403, POK2, AT1G16860, UGT71C1, AT1G28591, AT1G13970, AT4G33170, AT5G19640, AT1G15060, AT5G56570, AT5G56850, AT4G13180, CHX15, RFR1, AT3G42550, WRKY10, AT5G57655, AT1G49560, AT1G58120,
AT1G51210, AT3G13910, CLE11, AT3G47570, MLP28, AT3G55840, PLDP2, WOX4, PRN, AT4G29310, AT4G04614, AT1G72760, AT2G35585, RTFL8, NDB2, TH8, AT1G66890, AT5G05900, DCL4, AT5G43390, AT3G28510, AT3G16850, TPS3, AT1G30470, ABCC6,
CYCA3;3, AT5G04730, IREG2, ATPC1, AT5G65533, AT4G14743, AGAL2, UBP5, AT2G23200, AT4G00920, AT1G70480, AT1G05350, AT2G40450, GAD5, AT4G00700, BGL2, AT3G42086, AT4G36430, MES10, AT5G47460, CYP94D1, AT3G02500, AT3G23510, AT3G44840, EC1.3,
AT4G02170, AT5G35777, AT5G20060, AT2G18876, AT1G68620, AT5G27950, AT1G66940, AT4G31620, TT5, AT2G14535, AT2G41480, AT4G31680, AT1G13755, AT3G04590, AT1G35050, AT2G26780, AT1G10340, AT1G11070, CAB1, AT5G17830, CLE10, NPY4, AT4G28420, AT3G17550, MSL6,
YLS5, CYP94B2, AT4G00600, AT3G32112, XIE, TAS1B, AT2G44780, AT2G24560, APL, AT2G28130, MAPKKK15, CYP71B38, AT5G25500, CLH2, AT1G70400, AT3G29152, AT1G17360, AT5G18850, MEE27, AT1G26710, GRH1, AT2G13272, AT4G31630, AT3G01322, AT5G23840,
ARI13, SRFR1, TT4, AT2G17150, DIN10, CLE19, AT2G23149, AT1G11660, AT3G58347, AT1G69572, AT1G51000, AT2G41170, CAN, AT5G63710, AT1G03660, AT5G17970, AT3G32925, AT4G30640, AT2G22335, AT3G55180, SUC9, AT4G09452, AT3G46160, AT2G20465, OMT1,
AT5G06270, ATS9, AT5G42203, bZIP42, MAP18, AT5G53570, CIPK13, AT2G42930, AT3G20200, CDC25, WRKY29, AT3G21960, HCD1, SCPL51, AT3G58420, AT4G19250, AT3G23880, GEX3, EXO70E1, ABCC11, CP31B, AT5G53640, AT5G40040, AT5G56460, AT5G39470,
AT3G01830, UBC26, HAT2, NAC064, AT1G12510, AT3G26782, GGPS6, ORC5, PP2-A8, AT5G38350, AGP27, AT2G18970, AT3G62710, RTFL15, EMB1290, AT1G62660, AT4G21192, VIIIB, RLP21, AT1G79245, RXF26, MUM2, AT2G30540, IAGLU, CPK26,
WAG2, AT3G44800, PSD1, AT5G26692, AT3G47330, AT2G25730, AT5G03550, UGP1, AT5G50760, AT4G24140, HXK3, AT1G33670, AT5G44680, AT5G17590, UBP6, AT5G43455, KPL, AT3G52260, AT1G07520, AT3G30875, AT3G16350, AT5G29210, CRK7, PPa3, AT4G20095
